# L-540

Organism: Homo sapiens
Source: Harmonizome dataset GDSC Cell Line Gene Expression Profiles
Set type: cell line
Association: gene-cell line associations by differential expression of gene across cell lines
Measurement: gene expression by microarray

High expression (226):
KIF2A, PLA2G2D, KLRB1, FARS2, HDAC3, LPA, LYRM4, TRIM25, ADAM8, HOXB9, CMAHP, RMDN1, ERGIC3, ITPR1, LSM6, XKR8, CYTIP, MS4A4A, GPR15, RNF19B, ZNF557, CFLAR, DEAF1, RIPK1, RALB,
PTPRA, CPOX, HTRA2, TNPO3, ARID5A, SPAG7, RARA, CD86, DPP4, CLEC16A, IL10RA, GPN1, AP2B1, CLPP, SLC35F5, BCL7B, GABPB2, PPID, IL26, RPGR, ARL6IP5, CD160, POLR2D, KLRF1, ARID3B,
EXOC2, NCALD, IL12RB2, ARRB2, HMGN5, BHLHE40, POMC, TNFRSF11A, RPA2, PRDM1, ASNSD1, ADGRE1, MAP3K14, XYLT2, TUBA3C, ZNF267, TMEM185B, CDH19, TUBGCP2, RNF34, YWHAH, NKG7, FMNL1, MTX2, MCUB,
PGAP1, UBE2D2, TAF1B, CLDND1, CLEC2D, GPR183, DRC9, HBD, NCAPH, OSTF1, RAB8A, SFXN1, CYLD, JUNB, SELPLG, KLF7, SLC27A2, IL2RA, ZFAND5, BATF3, GIMAP5, FAS, RAN, TNFRSF8, PEX5L,
IRF5, NR2C2, GRK2, ELL2, DHX8, SOCS1, IL2RB, DGKE, CD247, REPS2, SLC26A4, ING3, RRM2, PRF1, DOCK2, RAB11B, SH2D2A, MTERF4, CSF1R, CYP19A1, AGFG2, ATP8A1, ITGB7, SLC27A6, TNIP2,
SERPINB1, UBE2Z, RNF38, GZMH, HLX, THG1L, PSMF1, SQOR, KIF1B, ZBTB1, QTMAN, PTPRN2, RYBP, IL21R, GZMB, PRKRA, CCR7, CYP20A1, RCAN2, TADA2A, PSD4, ERMP1, MTMR4, KIFAP3, CDC42,
ADD2, MED28, IL1RN, PFN1, ERAP1, CDCA4, MAL, IRF2, KAT5, CD2, PCF11, GPI, TFDP1, ADCY1, CISH, F12, COL9A2, ANKRD2, NIF3L1, CMPK1, BCAT1, LSM2, CASP8, NCF4, CYTH4,
FUT7, ARHGAP19, NAPG, DPY19L1, NCR1, FURIN, MKRN1, RGS14, CASP3, CHEK1, SBNO2, RAP1A, PPP2R2B, NFIL3, BARX2, COMMD3, KIR2DS2, H2AC17, MARCHF2, CD226, HLA-DRB6, REEP5, RNASEH1, ZPR1, PALB2,
CHSY1, DCTN3, PTP4A2, SUPT4H1, TDP1, CEP55, EIF4H, DOK1, ATP2B4, CRLF3, RAP1GDS1, FAM30A, ZDHHC18, CCNG1, GTF3A, RPS6KA5, ACTR1B, RNF167, USP2, GTF3C5, TLE5, CCND2, HMGXB4, CGGBP1, CENPA,
GYG1

Low expression (482):
IFT88, SC5D, AGGF1, MARCHF8, ZNF230, ZNF226, ZNF174, BTRC, RGS2, GRIN2B, RAB15, NMB, ABCB9, CTDSPL, GPR153, AHSP, ZNF573, MAP3K15, CYP26B1, BTBD3, ANKRD7, RNASET2, ADCY6, TPBG, ATXN2,
KIF13A, EHBP1, NUDT7, TOGARAM1, OR2B2, INVS, ABTB2, RND3, IGSF3, ERLIN1, THRA, PDZD2, ST3GAL5, ZNF84, ARHGEF10L, MPZ, ZNF268, PFKP, RHOBTB3, MTFR1, ETV1, SOD1, SLC12A7, TUBG2, PTK7,
IDH1, ST13, MINDY1, ITM2C, NRN1, FXR2, CDRT4, RNF130, LTBP1, CTNND1, CTBP2, SLC6A8, MCCC1, CUEDC1, ZNF26, LRRC8E, SSH1, DKFZP564C152, IL13RA1, H1-0, METTL3, PGM3, ZBTB40, GIMAP4, GLRB,
ZNF248, ZKSCAN4, YIPF6, PCDHB1, ALDH7A1, TMEM144, ABHD8, DGCR2, TEAD3, MYO10, SOX4, CTSH, BMS1, MRPS34, KLF4, BACE1, FZD6, PXMP4, PRR5, PRKAR2B, PAOX, COLQ, PDP1, MAGEB1, MTERF1,
SCRIB, COX6A2, GPRASP3, PROC, RHOQ, CASKIN2, MKKS, SLC4A1, TCF7L1, KIFC3, ELL3, SMARCD3, COBLL1, NR2F2, TCF12, ZFYVE16, FUBP3, TNFRSF25, SDC1, RABGAP1, CBY1, FZD1, ZNF137P, SRC, VPS39,
AMOTL2, NR2E3, SERPINB2, CHFR, GSN, ZNF432, UNG, MGMT, ITGB8, ERN1, TAS2R7, ZNF551, PDE3A, ABL1, KCNB1, CCDC14, ZNF629, HS3ST3B1, ACTN2, ACR, MFSD1, MYCL, MFAP3L, SLIT3, HSPA12A,
HOMER2, RAB26, MID1, CAMK2N1, CDR2L, PTX3, LARP4, PSPN, CHPT1, CDH13, TCEAL9, FLJ42627, PIN4, COG4, ADGRA3, HSBP1, DBN1, PCDH1, MAGI2, GNAI1, MLXIP, PEG10, PTGS1, ZNF280D, ZMYM4,
PLXNB2, ZNF500, PMEL, MAPK10, FERMT2, DCHS1, MATN2, UGT1A10, TXK, MNS1, SPPL2B, HHIPL2, SCML2, DLK2, SEPTIN11, CSF2, MLYCD, HIBADH, CADPS2, HOXA11, STK25, PPP2R3A, WHRN, GAS2L1, FADS1,
PRAMEF5, LMO1, GPC6, GAPVD1, TEAD4, MAP3K13, SORBS3, ELOVL2, TRPM4, PCDHGA3, ZER1, PHGDH, CKB, MXRA7, PCDHGB5, DHCR24, RYR2, CADPS, MASP1, PTCRA, GAL, CHST3, MX1, VANGL1, ABCD3,
MICAL3, KDELR3, EVI5, MARCKSL1, ROR1, ZIC4, ZSWIM1, USP33, ZNF345, TBC1D19, TUSC3, SMPX, AK1, WASF1, BFSP1, CSTF3, DDAH1, SOD3, KDM5B, BICD1, CYP4A11, CYP2C8, BAIAP2L2, ULBP2, LAPTM4B,
ZNF350, DHX34, EFNB1, LRCH3, GNG12, NPTX2, ZNF286A, TSPAN15, SLC17A1, HOXD9, SMUG1, TXNIP, ACF, PPM1F, NDST1, GAL3ST4, CYP24A1, KANK2, PLAU, GPR107, PIR, PSG4, ARL4C, C5, CCN1,
NES, LRP3, EREG, BCAR3, PTPRF, RALGPS2, PDLIM4, ID1, MTNR1A, PLCB1, STAM, PTPRK, PLCG1, CKAP4, NPVF, MAGED1, TNFAIP6, ZNF136, MACROD1, MPP2, TPST1, SLC7A7, RAB40B, AGBL2, CPLX2,
CBR1, ZNF91, NBL1, MAT1A, SPG7, HDAC11, JAG1, TGM2, STC1, ADAM12, CHST1, HCFC1, FBXW12, CERS6, ARHGEF10, CORO1B, LPP, RANGAP1, LDB2, MMP1, SLC25A44, USP6NL, DAAM2, USP29, HEBP1,
CDKN1C, HSD17B12, SLC2A6, EPN3, HYI, ZNF14, TUBB6, MCHR1, ZCCHC14, NUBPL, HOXA10, NPR3, MARCKS, HHEX, REXO4, NUP214, KLHL22, HS2ST1, ZSCAN5A, OPLAH, SEC14L5, DHRS1, RIPOR1, THY1, ZNF219,
B4GALT2, GPR137B, SDCBP, PLXNB1, FBN2, PDGFC, SSH3, TECPR2, MID2, ECHDC2, TSC22D1, STAC, RAB32, ROGDI, TPCN1, SPEG, SLC25A17, PRTN3, SECISBP2, EPHA2, CRIM1, DDR1, MTAP, NCS1, MEP1A,
SPAG16, MYO5C, PNPLA3, RNF20, CARD9, CORO2A, PSPH, SLC45A2, CXCL13, ACP3, PLCD1, COTL1, MAPK8IP3, FAM120C, HHAT, BCAS1, TSPAN6, ERBB3, SLC26A10P, ITGA6, MINAR1, FKTN, NMBR, FCGRT, SLC25A16,
ZNF638, TSPYL4, ALCAM, KCNIP1, ZNF44, SIPA1L3, TRIM15, HOMER3, SYNPO2, PRKD1, ZNF83, MOXD1, PIGZ, HSPG2, MAFB, KCNC2, CAPG, PXN, ZNF189, INPP5J, CDC42EP3, RRAGD, CSDC2, ZNF358, ZSWIM8,
CRABP2, EPHA4, PSKH1, CAP2, EPB41L1, VCL, VNN3P, SLC35D2, PTPRH, ZNF32, AHI1, NAT2, UBN1, TSC2, LRP6, EPHB4, CCDC68, HDGFL3, OCRL, DZIP1, SEPTIN9, TRIM2, SOCS6, TMEM255A, ARSJ,
MRTFB, CNN3, ALMS1, VENTX, TNS1, C8B, SLC43A1, PCDHB12, TGFBR1, CXCL9, SNX1, ENTR1, PPY2P, MAGED2, ZNF571, SOX9, GIPC1, ALDH1A3, PLA2G2A, PAK4, ADGRG3, CCND1, GJC2, PTGES2, NKX2-8,
CELSR2, AICDA, CEP70, ATP13A3, ENOX2, ST7, PRSS3
